Gene list: LAMA-84
Species: Homo sapiens
Database: Harmonizome dataset GDSC Cell Line Gene Expression Profiles
Description: Human chronic myeloid leukemia in blast crisis; established from the peripheral blood of a 29-year-old woman with chronic myeloid leukemia. (BRENDA Tissue and Enzyme Source Ontology, BTO_0004465)
Set type: cell line
Association: gene-cell line associations by differential expression of gene across cell lines
Measurement: gene expression by microarray

High expression (430):
MS4A2, SREK1IP1, TUBAL3, HMBOX1, TBPL1, HMBS, GAB2, LEPR, PRKCB, DMTN, MS4A3, IGF1, PICALM, ANK1, LYPLA1, RYBP, HDC, CR1, ATF7IP2, HSPA8, CPA3, ATP6V0A2, ARL15, SARAF, RHAG,
NFE2, N4BP2L1, GATA1, MLC1, KLF1, CSF2RB, UBAC1, SNX9, HBE1, KEL, ALAS2, APOC1, PIM1, LDB1, WT1-AS, ANKRD55, FAM215A, DOK2, DDX51, FCGR2B, LAT, MINPP1, DIAPH1, SNAP23, GFOD1,
GLUL, TPSAB1, TBL1X, CRADD, CISH, NFATC3, BSDC1, F2RL2, AP1S2, EIF3E, RNF24, GATA2, HBBP1, ITGA2B, ZP4, AGPAT5, ATP7B, LAPTM5, ARMC8, CA1, INTS9, OR2H2, EEF1A1, CFP, TRPC7,
SLC4A1, INSL6, TBXA2R, MAFK, IQSEC2, PABPC1, ZNF175, ESYT1, PLVAP, NLK, SAMSN1, GJB4, TXN2, JARID2, ARL4A, BNIP3L, SPN, PKDREJ, NEO1, MUS81, TAS2R1, NTRK1, RPL24, VAPA, SIGLEC6,
RPS6KA5, ATM, FAM117A, ESR2, VPS11, FCGR2C, IL3RA, BBC3, TPSG1, TPST2, HBA1, GMPR, ST3GAL2, LEPROTL1, LTC4S, PCMT1, CNOT7, STAT5A, SOS1, HBA2, SGK3, MS4A6A, TAL1, LYL1, FSCN2,
CAMK2D, TFR2, RPL38, PPBP, ITGA5, KDM3B, MAFG, PIK3CB, BRD8, KIT, HUWE1, MYL4, ZNF224, GP6, FOXO3, ALAS1, HSP90AB1, MSN, EMID1, RNF5, OSM, BAHD1, EPB42, TPT1, RPL27,
NARF, DDO, CDC42BPA, IFNA6, EPS15, ABCC4, RPL32, GRAP2, XPNPEP2, RPS14, GFI1B, SOCS2, RPL7, SNX3, RPS10, IL10RA, P2RY1, HSPA6, CELF2, ICAM4, PDLIM5, CFHR5, NMU, HEPH, KIF13A,
RTN3, HPS1, FCGR2A, WT1, RPL30, TBP, SLC25A37, RPS12, NUDT4, ADCYAP1R1, MRPL16, MPP1, RPS24, NOVA2, C5AR2, FHL3, RPS18, AGTR2, TFRC, RANBP9, TUT1, TSPAN32, PRF1, FAU, APOBR,
ANKRD27, MTSS1, PRG2, CDC14A, HHEX, SYNJ2, BRD2, E2F3, ZBTB44, CCL23, DLC1, ZBTB40, BPNT1, ARHGEF6, SLC25A31, GCKR, UBE2B, LCP2, DDIT4, MED13L, ALB, MOG, RPL37, CBX2, STARD8,
LMTK2, MAPK8, TRIM27, WNT11, STAR, S100G, CCL25, KRT37, MED13, COX7C, SMPD2, BIN2, RPS6KC1, RPL19, RPS2, TGFB1, MPHOSPH8, RPL18, RAD21, PHACTR2, STK11, CARD8, MORC3, CRBN, RBL2,
VCPIP1, RPL12, RREB1, PIM2, FPR3, UBE4A, CLIC2, ZNF395, RPL14, C2CD2L, LAPTM4B, PPP2R2D, ANGPTL7, CCT8, SLC2A3, CBFA2T3, FAM30A, TENT2, ETV3, TOMM40, RPS15A, SIGLEC5, TREX2, ZNF280B, USP9X,
TTLL3, RPL36, ANGPT1, MARCHF8, ATP6V1E1, NSA2, FAM20B, TEK, OSBPL8, SH3BGRL3, TCN1, ASAH1, LOC399491, ABHD5, NOS2, CYSLTR2, DGKG, FCN2, PURA, SLC11A1, NXPE3, ST3GAL4, RNF130, APOC4, HLA-DQB2,
IL2RA, FCGR1A, MLNR, CLC, RAPGEF2, ITGB1BP2, DELEC1, SSX5, HINFP, PHACTR4, COL10A1, PPP2R2A, AMELY, KMT2A, TBCA, CAP1, APOC2, OR10H3, USP48, ITGAX, HNRNPUL2, PTGIR, PDCL, TYROBP, FTL,
TPP2, CLIC1, TRIM46, IFNW1, ACSM3, MAST4, PCDH11X, JUND, CCL21, TSGA10, LPA, PDE7B, SENP6, ZNF276, GGA3, DNM2, ITGAM, ASMTL, CHD5, GABRE, CHRM4, CD164, MAN1A1, MATR3, FAM124B,
RPS27, TMSB4Y, MFHAS1, CTH, XCL1, ALDOA, RPS29, CD40LG, ZBTB7A, HYAL3, GLRA3, EIF1, MAPK6, ZNF34, UBR4, RHBG, CASP10, ST13, MC3R, ZDHHC14, SRPRA, CD33, UBASH3A, COL26A1, LTB4R2,
KIAA0513, NBEAL2, HYMAI, RPS23, DAZAP2, STAT5B, ARL8B, CPZ, HSPA1B, NAA80, SRA1, VASP, PF4, N4BP2L2, RPS3A, RPL9, RPS3, DCP1A, NOP53, FRG1, PHF1, ELK1, ATF4, CMPK1, RACK1,
LUC7L3, RPL22, LMBR1L, EGFL7, CBX8, H4C13, CFAP74, PRKAA1, RPL8, BTAF1, CD53, ADCY7, NTN3, CCNT1, MADD, NEU2, ZKSCAN4, MKNK1, ENG, PNMT, DDX17, NR2F2, ADH1B, CLCA3P, AFP,
ZBTB11, SLC6A8, KIF21B, GPR21, EIF3H

Low expression (210):
RAD54B, RAB1A, SLC35E3, TSLIG3A, FBXO3, HACL2, NAA10, SRR, BRCC3, NQO1, KIAA0753, CETN2, BET1, EEA1, SUMO1, PDE6D, RPGR, EML4, MAPKAP1, CDR2, SUCLG1, MDH1, PGM1, SLC25A10, TIMM8A,
SLC12A9, MRPL33, PDHA1, SNX13, NUBP2, MGST3, SLC39A6, FBXL18, PRDX4, FBRS, ACTR3B, COPS8, ISCA1, TAF1A, INSIG2, DYNLL1, RNF141, PIGK, EMC8, SPTAN1, FKTN, PHKG2, POLE3, VPS41, GPSM2,
SLC12A2, NSDHL, ABCA5, CYCS, GPM6A, KLHL4, HTATSF1, CCDC93, CASD1, SEC61B, GMFB, DCTN5, SSBP1, ECT2, KLHL12, MRTFB, FER1L4, URGCP, PPP1R13L, HSBP1, KDELR2, CIDEC, SPTBN1, COXFA4, FBXO21,
MTCH2, MYBL1, RNASEH1, PMVK, DMXL2, MDH2, AKTIP, COX7B, TJP1, ATP6V0E2, ELP1, DUSP11, F3, TOM1, TCP11L1, MCAT, MRPL19, TRAPPC2L, OPN3, ACP1, ATF2, TMEM14A, MAP2K6, EDAR, TDRKH,
SC5D, DBI, METTL8, TTI1, ARPC5L, NDUFA10, GOLGA1, COMMD9, DUSP8, OPCML, DENND2B, DGUOK, ZNF747, PGRMC1, C5, TMEM106C, GEMIN6, IARS2, ALG6, MAP3K15, OCRL, DHRS1, STOML2, ARF5, ICMT,
ZFHX3, CTNNB1, AMOTL2, SLC25A12, TMEM38B, CRHR1, TGFA, TSN, NDUFB2, WASHC3, STIMATE, ATRX, ENDOD1, RABEPK, HAUS5, RCBTB1, ELP4, SYNC, DUS4L, ASAP3, PCSK1N, PSEN1, ARPC1A, SLC25A13, TNC,
MCTS1, PGAP1, CXADR, ITPR3, PPP1R7, ATP5MF, ZNF41, ARL2BP, GOT2, STK16, MTX2, RIMS2, PLS3, MYH14, AIFM1, HUS1, HADHB, SAP130, DNAAF11, CHMP3, COX5B, PIGF, MRPS11, TRPV6, PDAP1,
HNRNPH2, RPA3, MRM2, RBMX2, SPTLC1, CIAO1, TRMU, ZC3H12A, UNC119, CUL4B, MRPS17, MTCP1, LPCAT1, SRD5A1, ATMIN, PTPRO, ABCD3, PSMB6, ARHGAP5, STXBP6, PUS7L, RHEB, ADCK2, RCN2, SNAPC5,
POLR2J, AP1G1, PTPRF, PAPPA, ASTN2, MAPK10, SUN1, SGCB, CAMK2N1, NPC1
